Organism: Homo sapiens
Source: Harmonizome dataset GO Biological Process Annotations 2025
Set type: biological process
Association: gene-biological process associations from curated gene annotations
Measurement: association by literature curation

Genes (177):
ABRAXAS1, ACTR5, ACTR8, ANKLE1, AP5S1, AP5Z1, APLF, ARTN, ASTE1, ATM, ATP23, AUNIP, BABAM1, BABAM2, BLM, BRCA1, BRCA2, BRCC3, BRIP1, CDCA5, CHD4, CHEK2, CIB1, CNOT12, CSNK2A2,
CSNK2A3, CYREN, DCLRE1A, DCLRE1B, DCLRE1C, DDX1, DNA2, DNTT, DTX3L, EID3, EME1, EME2, EPC1, ERCC1, ERCC4, ERCC5, EXD2, EYA1, EYA3, FAN1, FBH1, FEN1, GEN1, H2AX, HELQ,
HMGB1, HMGB2, HTATSF1, HUS1, HUS1B, IFFO1, INIP, INO80, INTS3, KAT5, KDM2A, KDM4D, LIG4, LRIG3, MAD2L2, MBTD1, MCM8, MCM9, MEIOB, MMS22L, MORF4L1, MPND, MRE11, MTA1, MUS81,
NABP1, NABP2, NHEJ1, NSD2, NSMCE1, NSMCE2, NSMCE3, NSMCE4A, NUCKS1, PALB2, PARP1, PARP2, PARP3, PARP9, PAXX, PIAS4, PLK1, PNKP, POGZ, POLA1, POLG2, POLK, POLL, POLM, POLN,
POLR1A, POLR1B, PPP4C, PPP5C, PRKDC, PRPF19, PSMD14, RAD21, RAD50, RAD51, RAD51AP1, RAD51B, RAD51C, RAD51D, RAD52, RAD54B, RBBP8, REC8, RECQL, RECQL4, RECQL5, REV3L, RFWD3, RMI1, RMI2,
RNF138, RNF168, RNF169, RNF8, RPA3, RPA4, SAMHD1, SEM1, SERPINA2, SETMAR, SETX, SFPQ, SFR1, SIRT6, SLF1, SLF2, SLX1A, SLX4, SMARCAD1, SMARCAL1, SMC5, SMC6, SPIDR, SWI5, SWSAP1,
TDP1, TDP2, TENT4A, TONSL, TOP3A, TOPBP1, TP53BP1, TRIP13, UBE2N, UBE2V2, UHRF1, UIMC1, VCP, WDR48, WRN, XRCC1, XRCC2, XRCC3, XRCC4, XRCC5, XRCC6, YY1, ZFYVE26, ZGRF1, ZMYND8,
ZNF83, ZSWIM7

Gene set: double-strand break repair
The repair of double-strand breaks in DNA via homologous and nonhomologous mechanisms to reform a continuous DNA helix. (Gene Ontology, GO_0006302)
Link: http://amigo.geneontology.org/amigo/term/GO:0006302
